Poorly Differentiated Neuroblastoma
Homo sapiens, DisGeNET, all sources

UMLS: C1514225
Class: Neoplastic Process

Score below 0.1, mostly text-mined (6):
MDM2, POU5F1, TP53, MBD2, POU5F1P3, POU5F1P4
